Organism: Mus musculus
Source: Rat Genome Database disease ontology annotations
Evidence codes: IAGP association of genotype and phenotype; ISO sequence orthology

Genes annotated directly (1):
- Wdr72 (WD repeat domain 72): IAGP from MouseDO; ISO from CTD; ISO from OMIM; 1 more

Disease: amelogenesis imperfecta hypomaturation type 2A3
An amelogenesis imperfecta caused by homozygous mutation in the WDR72 gene.
Identifier: DOID:0110061
Synonyms: AI2A3; amelogenesis imperfecta hypomaturation type IIA3; amelogenesis imperfecta type IIA3; WDR72-RELATED DISORDER
Parent terms: is a autosomal recessive disease; is a Amelogenesis Imperfecta Hypomaturation Type
